# Shock, Hemorrhagic

Organism: Homo sapiens
Source: Harmonizome dataset CTD Gene-Disease Associations
Set type: disease
Association: gene-disease associations by manual literature curation
Measurement: association by literature curation

Genes (15):
- MPO (myeloperoxidase)
- SLC9A1 (solute carrier family 9 member A1)
- IL6 (interleukin 6)
- TNF (tumor necrosis factor)
- CXCL2 (C-X-C motif chemokine ligand 2)
- CXCL1 (C-X-C motif chemokine ligand 1)
- ICAM1 (intercellular adhesion molecule 1)
- TH (tyrosine hydroxylase)
- LHB (luteinizing hormone subunit beta)
- MAPK3 (mitogen-activated protein kinase 3)
- MAPK1 (mitogen-activated protein kinase 1)
- ADRB1 (adrenoceptor beta 1)
- CAT (catalase)
- GFAP (glial fibrillary acidic protein)
- NOS1 (nitric oxide synthase 1)

Link: http://ctdbase.org/detail.go?type=disease&acc=MESH:D012771
